lymphohistiocytosis
Homo sapiens, Harmonizome dataset GeneRIF Biological Term Annotations

Set type: biological term
Association: gene-biological term associations from literature-supported statements describing functions of genes
Measurement: association by literature curation

Genes (28):
- AP3B1 (adaptor related protein complex 3 subunit beta 1)
- ARF6 (ARF GTPase 6)
- CCL2 (C-C motif chemokine ligand 2)
- CCL4 (C-C motif chemokine ligand 4)
- CD47 (CD47 molecule)
- CTLA4 (cytotoxic T-lymphocyte associated protein 4)
- CXCL8 (C-X-C motif chemokine ligand 8)
- GNLY (granulysin)
- GZMB (granzyme B)
- IL16 (interleukin 16)
- IL18 (interleukin 18)
- IL1A (interleukin 1 alpha)
- IRF5 (interferon regulatory factor 5)
- ITK (IL2 inducible T cell kinase)
- KIR2DS5 (killer cell immunoglobulin like receptor, two Ig domains and short cytoplasmic tail 5)
- LAMP1 (lysosome associated membrane protein 1)
- PRF1 (perforin 1)
- RAB27A (RAB27A, member RAS oncogene family)
- SH2D1A (SH2 domain containing 1A)
- SRGN (serglycin)
- STX11 (syntaxin 11)
- STX1A (syntaxin 1A)
- STXBP2 (syntaxin binding protein 2)
- TNF (tumor necrosis factor)
- TNFSF12 (TNF superfamily member 12)
- UNC13B (unc-13 homolog B)
- UNC13D (unc-13 homolog D)
- XIAP (X-linked inhibitor of apoptosis)
